Helb
Mus musculus, miEAA, miRTarBase mature

microRNAs (7):
- mmu-miR-1199-5p
- mmu-miR-1195
- mmu-miR-876-5p
- mmu-miR-709
- mmu-miR-804
- mmu-miR-298-5p
- mmu-miR-3089-5p
